Vascular Diseases
Homo sapiens, miEAA, miRWalk Diseases mature

microRNAs (7):
- hsa-miR-126-3p
- hsa-miR-199a-5p
- hsa-miR-21-5p
- hsa-miR-221-3p
- hsa-miR-222-3p
- hsa-miR-31-5p
- hsa-miR-638
